GO term: orotate phosphoribosyltransferase activity
Species: Candida albicans SC5314
Database: Gene Ontology annotations
Description: Catalysis of the reaction: orotidine 5'-phosphate + diphosphate = orotate + 5-phospho-alpha-D-ribose 1-diphosphate.
Identifier: GO:0004588
Parent terms: is a pentosyltransferase activity
Aspect: molecular function
Evidence codes: IBA biological aspect of ancestor

Genes annotated directly (1):
- URA5 (orotate phosphoribosyltransferase): enables, IBA
